# breast cancer

Organism: Homo sapiens
Source: PTMsigDB
Category: disease-associated sites curated by PhosphoSitePlus

Proteins with sites that go up (84):
- AGO2 (argonaute RISC catalytic component 2): Y393 up; PMID 23636329
- AKT1 (AKT serine/threonine kinase 1): Y176 up; S473 up; PMID 20333297, 12244301, 17545609, 21908616, 21743495, 30413706 and 1 more
- AKT2 (AKT serine/threonine kinase 2): S474 up; PMID 11507039
- ANXA2 (annexin A2): Y24 up; PMID 31113450
- ARHGDIA (Rho GDP dissociation inhibitor alpha): S176 up; PMID 24820414
- ATF4 (activating transcription factor 4): S245 up; PMID 22052162
- BAZ1B (bromodomain adjacent to zinc finger domain 1B): K426-ac up
- BCAR1 (BCAR1 scaffold protein, Cas family member): Y249 up; Y306 up; Y234 up; Y267 up; Y287 up; PMID 26867768
- BRCA1 (BRCA1 DNA repair associated): S1191 up; S1497 up; S1189 up; PMID 21706030
- CAMK2A (calcium/calmodulin dependent protein kinase II alpha): T286 up; PMID 27605043
- CAV1 (caveolin 1): Y14 up; PMID 18922892
- CCDC106 (coiled-coil domain containing 106): S147 up; S130 up; PMID 30885251
- CCDC88A (coiled-coil and HOOK domain protein 88A): Y1765 up; Y1799 up; S1417 up; PMID 21954290, 25732845, 30935690
- CDK4 (cyclin dependent kinase 4): T172 up; PMID 28566333
- CEP131 (centrosomal protein 131): T205 up; S21 up; PMID 31358734
- CHEK1 (checkpoint kinase 1): S280 up; PMID 17418864
- COPB2 (coat protein complex I subunit beta 2): S859 up; T861 up; PMID 34676262
- CTNND1 (catenin delta 1): T906 up; PMID 32010791
- DDX5 (DEAD-box helicase 5): T69 up; PMID 34936874
- ERBB2 (erb-b2 receptor tyrosine kinase 2): Y1222 up; Y1221 up; PMID 19239686
- ESR1 (estrogen receptor 1): Y219 up; Y52 up; K303-ub up; K302-ub up; S104 up; S106 up; S118 up; S167 up; S305 up; T311 up; S294 up; S559 up; S282 up; PMID 20101225, 20418363, 19104930, 25531331, 12118371, 16168121 and 8 more
- ESR2 (estrogen receptor 2): Y36 up; S105 up; PMID 24960160, 20696772
- EZH2 (enhancer of zeste 2 polycomb repressive complex 2 subunit): T311 up; T487 up; PMID 29351847, 34381492
- FBP1 (fructose-bisphosphatase 1): S144 up; PMID 32754266
- FLII (FLII actin remodeling protein): S64 up; S436 up; PMID 29898994
- FOSL1 (FOS like 1, AP-1 transcription factor subunit): T217 up; PMID 27816489
- FYN (FYN proto-oncogene, Src family tyrosine kinase): Y420 up; PMID 20855525
- GATA3 (GATA binding protein 3): S308 up; PMID 25479686
- GLI2 (GLI family zinc finger 2): S149 up; PMID 25416949
- GRB2 (growth factor receptor bound protein 2): Y160 up; PMID 26103942
- GSK3B (glycogen synthase kinase 3 beta): S9 up; PMID 17495324, 27494834
- HK2 (hexokinase 2): T473 up; PMID 29985480
- HSF1 (heat shock transcription factor 1): S303 up; S307 up; S326 up; S363 up; PMID 34239690, 24469056
- HSPB1 (heat shock protein family B (small) member 1): S78 up; PMID 17697330
- ITGB4 (integrin subunit beta 4): Y1494 up; PMID 20855525
- KDM1A (lysine demethylase 1A): R838-m2 up
- LDHA (lactate dehydrogenase A): Y10 up; PMID 28218905
- MKNK1 (MAPK interacting serine/threonine kinase 1): T250 up; T255 up; PMID 17130135
- MORC2 (MORC family CW-type zinc finger 2): T582 up; PMID 32401166
- MSH6 (mutS homolog 6): S227 up; S830 up; PMID 34941572
- MTOR (mechanistic target of rapamycin kinase): S2481 up; PMID 19956839, 27721400
- MZF1 (myeloid zinc finger 1): S27 up; PMID 30622337
- P0DMV8: K561-m3 up
- PAK1 (p21 (RAC1) activated kinase 1): S204 up; PMID 30664689
- PCGF2 (polycomb group ring finger 2): T334 up; PMID 33664452
- PDK1 (pyruvate dehydrogenase kinase 1): T338 up; PMID 31578148
- PFKFB3 (6-phosphofructo-2-kinase/fructose-2,6-biphosphatase 3): S478 up; PMID 33931981
- PFN1 (profilin 1): S138 up; PMID 25084196
- PGK1 (phosphoglycerate kinase 1): S203 up; PMID 31578148
- PGR (progesterone receptor): S294 up; PMID 28412963
- PHGDH (phosphoglycerate dehydrogenase): K58-ac up
- PIN1 (peptidylprolyl cis/trans isomerase, NIMA-interacting 1): S138 up; PMID 22566623
- PIP5K1C (phosphatidylinositol-4-phosphate 5-kinase type 1 gamma): Y639 up; K97-ub up; PMID 25486426
- PKM (pyruvate kinase M1/2): K433-ac up; K305-ac up; S37 up; PMID 34185676
- PLCG1 (phospholipase C gamma 1): Y783 up; Y1253 up; PMID 22847294
- PRKAA1 (protein kinase AMP-activated catalytic subunit alpha 1): T183 up; PMID 30413706
- PRKCZ (protein kinase C zeta): T560 up; PMID 32559461
- PTK2B (protein tyrosine kinase 2 beta): Y402 up; PMID 10713673
- RAPGEF2 (Rap guanine nucleotide exchange factor 2): S1248 up; S1244 up; PMID 24290981
- RASAL2 (RAS protein activator like 2): S351 up; PMID 33563064
- RB1 (RB transcriptional corepressor 1): S249 up; T252 up; PMID 17599043
- SHC1 (SHC adaptor protein 1): S36 up; PMID 31941526
- SIRT6 (sirtuin 6): S338 up; PMID 25074979
- SKP2 (S-phase kinase associated protein 2): S256 up; PMID 30413706
- SLC39A7 (solute carrier family 39 member 7): S275 up; S276 up; PMID 31483418
- SMARCA4 (SWI/SNF related BAF chromatin remodeling complex subunit ATPase 4): S695 up; S613 up; S699 up; S1417 up; PMID 34675941
- SND1 (staphylococcal nuclease and tudor domain containing 1): S426 up; PMID 32645525
- SOD2 (superoxide dismutase 2): K68-ac up
- SRC (SRC proto-oncogene, non-receptor tyrosine kinase): Y216 up; Y419 up; PMID 12753909, 17967179, 26923594
- STAT3 (signal transducer and activator of transcription 3): Y705 up; PMID 18353781, 17967179, 34066153
- STAT5A (signal transducer and activator of transcription 5A): S726 up; PMID 34188118
- STK3 (serine/threonine kinase 3): T117 up; PMID 20231902
- TNK2 (tyrosine kinase non receptor 2): Y284 up; PMID 20333297
- TP73 (tumor protein p73): S471 up; PMID 21482671
- TPI1 (triosephosphate isomerase 1): S58 up; PMID 34936872
- TRAF2 (TNF receptor associated factor 2): S11 up; PMID 23007157
- TSC1 (TSC complex subunit 1): S511 up; PMID 17693255
- TWIST1 (twist family bHLH transcription factor 1): S68 up; K38-ub up; PMID 21502402
- UBE2I (ubiquitin conjugating enzyme E2 I): S71 up; PMID 22407595
- VCP (valosin containing protein): S784 up; PMID 32521270
- XIAP (X-linked inhibitor of apoptosis): S87 up; PMID 23749209
- YAP1 (Yes1 associated transcriptional regulator): Y188 up; PMID 27428284
- YBX1 (Y-box binding protein 1): S102 up; PMID 19036157, 35022570
- YWHAH (tyrosine 3-monooxygenase/tryptophan 5-monooxygenase activation protein eta): S25 up; PMID 33116123

Proteins with sites that go down (11):
- VASP (vasodilator stimulated phosphoprotein): S322 down; PMID 26336132
- TFRC (transferrin receptor): Y20 down; PMID 21859709
- P62805: K8-ac down; K12-ac down
- SNAI1 (snail family transcriptional repressor 1): S249 down; PMID 30804505
- HSD17B4 (hydroxysteroid 17-beta dehydrogenase 4): K669-ac down
- ATP1A1 (ATPase Na+/K+ transporting subunit alpha 1): Y260 down; PMID 30120256
- DNPEP (aspartyl aminopeptidase): S109 down; PMID 31219614
- FLNA (filamin A): S2152 down; S1459 down; PMID 20179208
- NOTCH1 (notch receptor 1): T2511 down; PMID 27335110
- PHB2 (prohibitin 2): S39 down; PMID 28555617
- HMGN2 (high mobility group nucleosomal binding domain 2): K3-ac down

Proteins with sites that go both ways (4):
- CDKN1B (cyclin dependent kinase inhibitor 1B): S10 up; T157 down; Y74 up; PMID 25205104, 26701207, 17254967
- MYC (MYC proto-oncogene, bHLH transcription factor): T58 down; S62 up; PMID 21808024
- P68431: K27-m3 up; K4-m3 down; S10 down; S28 up; K9-m2 up
- STMN1 (stathmin 1): S16 down; S25 up; S38 up; S63 up; PMID 26087399, 21768358, 27130664
